Organism: Homo sapiens
Source: Enrichr library Human Phenotype Ontology
Set type: genes associated with a phenotype
Resource: http://www.human-phenotype-ontology.org/

Genes (36):
- ABCC9 (ATP binding cassette subfamily C member 9)
- ANK2 (ankyrin 2)
- CACNA1C (calcium voltage-gated channel subunit alpha1 C)
- CACNB2 (calcium voltage-gated channel auxiliary subunit beta 2)
- CAVIN1 (caveolae associated protein 1)
- CLIC2 (CLIC family member 2)
- CSRP3 (cysteine and glycine rich protein 3)
- DMPK (DM1 protein kinase)
- DTNA (dystrobrevin alpha)
- EMD (emerin)
- GATAD1 (GATA zinc finger domain containing 1)
- GJA5 (gap junction protein alpha 5)
- HCN4 (hyperpolarization activated cyclic nucleotide gated potassium channel 4)
- KCNA5 (potassium voltage-gated channel subfamily A member 5)
- KCNE2 (potassium voltage-gated channel subfamily E regulatory subunit 2)
- KCNJ2 (potassium inwardly rectifying channel subfamily J member 2)
- KCNJ5 (potassium inwardly rectifying channel subfamily J member 5)
- KCNQ1 (potassium voltage-gated channel subfamily Q member 1)
- LMNA (lamin A/C)
- MYOZ2 (myozenin 2)
- NAA10 (N-alpha-acetyltransferase 10, NatA catalytic subunit)
- NEXN (nexilin F-actin binding protein)
- NKX2-5 (NK2 homeobox 5)
- NPPA (natriuretic peptide A)
- NUP155 (nucleoporin 155)
- PLN (phospholamban)
- PRKAG2 (protein kinase AMP-activated non-catalytic subunit gamma 2)
- RYR2 (ryanodine receptor 2)
- SCN3B (sodium voltage-gated channel beta subunit 3)
- SCN4B (sodium voltage-gated channel beta subunit 4)
- SCN5A (sodium voltage-gated channel alpha subunit 5)
- SMAD3 (SMAD family member 3)
- TLL1 (tolloid like 1)
- TMEM43 (transmembrane protein 43)
- TNNI3 (troponin I3, cardiac type)
- TNNT2 (troponin T2, cardiac type)

Gene list: Supraventricular tachycardia (HP:0004755)
